Relations of Homo sapiens KIF20A in curated interaction databases, through Pathway Commons (part 1 of 2)

KIF20A interacts with AAAS (BioGRID) [PMID 31586073]; ABCD1 (BioGRID) [PMID 31586073]; ABCD3 (BioGRID) [PMID 31586073]; ABCF1 (BioGRID) [PMID 31586073]; ABCG2 (BioGRID) [PMID 31586073]; ABLIM1 (BioGRID) [PMID 31586073]; ACADM (BioGRID) [PMID 31586073]; ACE2 (BioGRID) [PMID 37499664]; ACSBG1 (BioGRID) [PMID 31586073]; ACSL4 (BioGRID) [PMID 31586073]; ACTC1 (BioGRID) [PMID 31586073]; ACTN1 (BioGRID) [PMID 31586073]; ACTN2 (BioGRID) [PMID 31586073]; ACTN3 (BioGRID) [PMID 31586073]; ACTN4 (BioGRID) [PMID 31586073]; ACTR1B (BioGRID) [PMID 31586073]; ADAMTSL4 (BioGRID) [PMID 31586073]; ADAR (BioGRID) [PMID 31586073]; ADGRF3 (BioGRID) [PMID 31586073]; ADGRL1 (BioGRID) [PMID 31586073]; AFAP1 (BioGRID) [PMID 31586073]; AFF1 (BioGRID) [PMID 31586073]; AFG2B (BioGRID) [PMID 31586073]; AGBL3 (BioGRID) [PMID 31586073]; AGO1 (BioGRID) [PMID 31586073].
KIF20A interacts with AGO2 (BioGRID) [PMID 31586073]; AGO3 (BioGRID) [PMID 31586073]; AGO4 (BioGRID) [PMID 31586073]; AHCTF1 (BioGRID) [PMID 31586073]; AHNAK (BioGRID) [PMID 31586073]; AHNAK2 (BioGRID) [PMID 31586073]; AIMP2 (BioGRID) [PMID 31586073]; AKAP8 (BioGRID) [PMID 31586073]; AKAP8L (BioGRID) [PMID 31586073]; ALB (BioGRID) [PMID 31586073]; ALDH1B1 (BioGRID) [PMID 31586073]; ALG2 (BioGRID) [PMID 31586073]; ALMS1 (BioGRID) [PMID 31586073]; ALPG (BioGRID) [PMID 31586073]; ALPP (BioGRID) [PMID 31586073]; ALYREF (BioGRID) [PMID 31586073]; AMBRA1 (BioGRID) [PMID 31586073]; ANK2 (BioGRID) [PMID 31586073]; ANKRD18A (BioGRID) [PMID 31586073]; ANKRD35 (BioGRID) [PMID 31586073]; ANLN (BioGRID) [PMID 31586073]; ANXA2 (BioGRID) [PMID 31586073]; AP1B1 (BioGRID) [PMID 31586073]; AP2A1 (BioGRID) [PMID 31586073]; AP2A2 (BioGRID) [PMID 31586073].
KIF20A interacts with AP2B1 (BioGRID) [PMID 31586073]; APC2 (BioGRID) [PMID 31586073]; APOB (BioGRID) [PMID 31586073]; APOBEC3F (BioGRID) [PMID 31586073]; AQP8 (BioGRID) [PMID 31586073]; ARGLU1 (BioGRID) [PMID 31586073]; ARL6IP4 (BioGRID) [PMID 31586073]; ARL8A (BioGRID) [PMID 35844135]; ARL8B (BioGRID) [PMID 35844135]; ARPC2 (BioGRID) [PMID 31586073]; ARPC3 (BioGRID) [PMID 31586073]; ARPC4 (BioGRID) [PMID 31586073]; ARPC5 (BioGRID) [PMID 31586073]; ASB7 (BioGRID) [PMID 31586073]; ATAD3A (BioGRID) [PMID 31586073]; ATAD3B (BioGRID) [PMID 31586073]; ATAD3C (BioGRID) [PMID 31586073]; ATF1 (BioGRID) [PMID 31586073]; ATOSB (IntAct/BioGRID) [PMID 21516116, 25416956, 31515488]; ATP2A1 (BioGRID) [PMID 31586073]; ATP5F1A (BioGRID) [PMID 31586073]; ATP5F1B (BioGRID) [PMID 31586073]; ATP5F1C (BioGRID) [PMID 31586073]; ATP5F1D (BioGRID) [PMID 31586073]; ATP5PD (BioGRID) [PMID 31586073].
KIF20A interacts with ATP5PO (BioGRID) [PMID 31586073]; AURKB (BioGRID) [PMID 15263015, 26766443, 31586073]; BAG2 (BioGRID) [PMID 31586073]; BAG3 (BioGRID) [PMID 31586073]; BANF1 (BioGRID) [PMID 31586073]; BASP1 (BioGRID) [PMID 31586073]; BAZ1B (BioGRID) [PMID 31586073]; BCLAF1 (BioGRID) [PMID 31586073]; BLM (BioGRID) [PMID 31586073]; BOD1L1 (BioGRID) [PMID 31586073]; BOP1 (BioGRID) [PMID 31586073]; BORCS6 (BioGRID) [PMID 34079125]; BRCA1 (BioGRID) [PMID 25184681, 26831064]; BRD4 (IntAct/BioGRID) [PMID 22761572, 31239290]; BRF1 (BioGRID) [PMID 31586073]; BRIX1 (BioGRID) [PMID 31586073]; BRPF3 (BioGRID) [PMID 31753913]; BST2 (BioGRID) [PMID 31586073]; BTRC (IntAct/BioGRID) [PMID 28514442, 33961781]; BUB1 (BioGRID) [PMID 31586073]; C19orf33 (BioGRID) [PMID 31586073]; C1QBP (BioGRID) [PMID 31586073]; C1orf35 (BioGRID) [PMID 31586073]; C4BPA (BioGRID) [PMID 31586073]; CALM1 (BioGRID) [PMID 31586073].
KIF20A interacts with CALM2 (BioGRID) [PMID 31586073]; CALM3 (BioGRID) [PMID 31586073]; CAMK1 (BioGRID) [PMID 33961781]; CAPN12 (BioGRID) [PMID 33961781]; CAPRIN1 (BioGRID) [PMID 31586073]; CAPZA1 (BioGRID) [PMID 31586073]; CAPZA2 (BioGRID) [PMID 31586073]; CAPZB (BioGRID) [PMID 31586073]; CARD10 (IntAct/BioGRID) [PMID 26496610, 33961781]; CARD19 (BioGRID) [PMID 31586073]; CAV1 (BioGRID) [PMID 31586073]; CAVIN1 (BioGRID) [PMID 31586073]; CAVIN3 (BioGRID) [PMID 31586073]; CBX3 (BioGRID) [PMID 31586073]; CBX5 (BioGRID) [PMID 31586073]; CCDC171 (BioGRID) [PMID 31586073]; CCDC25 (BioGRID) [PMID 31586073]; CCDC86 (BioGRID) [PMID 31586073]; CCN1 (BioGRID) [PMID 31586073]; CCNF (BioGRID) [PMID 36114006]; CD109 (BioGRID) [PMID 31586073]; CD44 (BioGRID) [PMID 31586073]; CD55 (BioGRID) [PMID 31586073]; CD59 (BioGRID) [PMID 31586073]; CDC14A (BioGRID) [PMID 15263015].
KIF20A interacts with CDC42BPB (BioGRID) [PMID 31586073]; CDCA8 (IntAct/BioGRID) [PMID 26496610, 31586073]; CDH9 (BioGRID) [PMID 31586073]; CDK14 (BioGRID) [PMID 31586073]; CDK5RAP2 (IntAct/BioGRID) [PMID 31586073, 35709258]; CDYL (BioGRID) [PMID 31586073]; CENPB (IntAct/BioGRID) [PMID 26496610, 31586073]; CENPE (BioGRID) [PMID 31586073]; CEP135 (BioGRID) [PMID 31586073]; CEP170 (BioGRID) [PMID 31586073]; CFAP184 (BioGRID) [PMID 33961781]; CFAP210 (BioGRID) [PMID 31586073]; CFL1 (BioGRID) [PMID 31586073]; CFL2 (BioGRID) [PMID 31586073]; CGAS (BioGRID) [PMID 31586073]; CGN (BioGRID) [PMID 31586073]; CHAF1B (BioGRID) [PMID 31586073]; CHCHD3 (BioGRID) [PMID 31586073]; CHCHD6 (BioGRID) [PMID 31586073]; CHD1 (BioGRID) [PMID 31586073]; CHD2 (BioGRID) [PMID 31586073]; CHD4 (BioGRID) [PMID 31586073]; CHD8 (BioGRID) [PMID 31586073]; CHERP (BioGRID) [PMID 31586073]; CHMP4A (BioGRID) [PMID 31586073].
KIF20A interacts with CIT (BioGRID) [PMID 31586073]; CKAP4 (BioGRID) [PMID 31586073]; CLINT1 (BioGRID) [PMID 31586073]; CLTC (BioGRID) [PMID 31586073]; CLTCL1 (BioGRID) [PMID 31586073]; CNTNAP4 (BioGRID) [PMID 31586073]; COG1 (BioGRID) [PMID 31586073]; COIL (BioGRID) [PMID 31586073]; COMMD4 (BioGRID) [PMID 31586073]; COPA (BioGRID) [PMID 31586073]; COPB2 (BioGRID) [PMID 31586073]; COPE (BioGRID) [PMID 31586073]; CORO1B (BioGRID) [PMID 31586073]; CORO1C (BioGRID) [PMID 31586073]; COX5B (BioGRID) [PMID 31586073]; CPM (BioGRID) [PMID 31586073]; CPS1 (BioGRID) [PMID 31586073]; CPSF1 (BioGRID) [PMID 31586073]; CPSF2 (BioGRID) [PMID 31586073]; CRKL (BioGRID) [PMID 31586073]; CRYBG3 (BioGRID) [PMID 31586073]; CS (BioGRID) [PMID 31586073]; CSNK1A1 (BioGRID) [PMID 31586073]; CSNK1A1L (BioGRID) [PMID 31586073]; CSNK1D (BioGRID) [PMID 31586073].
KIF20A interacts with CTAGE15 (BioGRID) [PMID 31586073]; CTCFL (BioGRID) [PMID 31586073]; CTDP1 (BioGRID) [PMID 31586073]; CTHRC1 (BioGRID) [PMID 31586073]; CTNNB1 (BioGRID) [PMID 31586073]; CTNND1 (BioGRID) [PMID 31586073]; CTSA (BioGRID) [PMID 31586073]; CTTN (BioGRID) [PMID 31586073]; CUL3 (BioGRID) [PMID 35563538]; CYBRD1 (BioGRID) [PMID 31586073]; CYP4F3 (BioGRID) [PMID 31586073]; DBN1 (BioGRID) [PMID 31586073]; DCTN1 (BioGRID) [PMID 31586073]; DDB1 (BioGRID) [PMID 31586073]; DDIT3 (BioGRID) [PMID 31586073]; DDX1 (BioGRID) [PMID 31586073]; DDX17 (BioGRID) [PMID 31586073]; DDX18 (BioGRID) [PMID 31586073]; DDX21 (BioGRID) [PMID 31586073]; DDX27 (BioGRID) [PMID 31586073]; DDX28 (BioGRID) [PMID 31586073]; DDX39B (BioGRID) [PMID 31586073]; DDX4 (BioGRID) [PMID 31586073]; DDX46 (BioGRID) [PMID 31586073]; DDX47 (BioGRID) [PMID 31586073].
KIF20A interacts with DDX5 (BioGRID) [PMID 31586073]; DDX50 (BioGRID) [PMID 31586073]; DDX51 (BioGRID) [PMID 31586073]; DEK (BioGRID) [PMID 31586073]; DES (BioGRID) [PMID 31586073]; DHX15 (BioGRID) [PMID 31586073]; DHX16 (BioGRID) [PMID 31586073]; DHX30 (BioGRID) [PMID 31586073]; DHX9 (BioGRID) [PMID 31586073]; DIDO1 (BioGRID) [PMID 31586073]; DKC1 (BioGRID) [PMID 31586073]; DLK1 (BioGRID) [PMID 31586073]; DNAJA2 (BioGRID) [PMID 31586073]; DNAJC10 (BioGRID) [PMID 31586073]; DOCK5 (BioGRID) [PMID 31586073]; DPF2 (BioGRID) [PMID 31586073]; DPYSL5 (BioGRID) [PMID 31586073]; DSG2 (BioGRID) [PMID 31586073]; DSP (BioGRID) [PMID 31586073]; DYNC2H1 (BioGRID) [PMID 31586073]; DYNLL2 (BioGRID) [PMID 31586073]; DYRK1A (BioGRID) [PMID 30979931]; EED (BioGRID) [PMID 24457600]; EEF1G (BioGRID) [PMID 31586073]; EEF2 (BioGRID) [PMID 31586073].
KIF20A interacts with EFR3A (BioGRID) [PMID 31586073]; EFTUD2 (BioGRID) [PMID 31586073]; EGFL7 (BioGRID) [PMID 31586073]; EIF2B5 (BioGRID) [PMID 33961781]; EIF3A (BioGRID) [PMID 31586073]; EIF4A1 (BioGRID) [PMID 31586073]; EIF4A2 (BioGRID) [PMID 31586073]; EIF4A3 (BioGRID) [PMID 31586073]; EIF4ENIF1 (BioGRID) [PMID 31586073]; ELAVL1 (BioGRID) [PMID 31586073]; ELFN1 (BioGRID) [PMID 31586073]; EMG1 (BioGRID) [PMID 31586073]; EML6 (BioGRID) [PMID 31586073]; EMSY (BioGRID) [PMID 31586073]; ENTPD7 (BioGRID) [PMID 31586073]; EPN1 (BioGRID) [PMID 33961781]; EPPK1 (BioGRID) [PMID 31586073]; ERBIN (BioGRID) [PMID 31586073]; ERH (BioGRID) [PMID 31586073]; ESCO2 (BioGRID) [PMID 31586073]; ESR2 (BioGRID) [PMID 29509190]; ESRP1 (BioGRID) [PMID 31586073]; ETFA (BioGRID) [PMID 31586073]; EXOSC9 (BioGRID) [PMID 31586073]; EZH2 (BioGRID) [PMID 27634302].
KIF20A interacts with FAF2 (BioGRID) [PMID 31586073]; FAM161B (BioGRID) [PMID 31586073]; FAM200A (BioGRID) [PMID 31586073]; FAM83A (BioGRID) [PMID 31586073]; FAM83B (BioGRID) [PMID 31586073]; FAM83D (BioGRID) [PMID 31586073]; FAM83H (BioGRID) [PMID 31586073]; FAM98A (BioGRID) [PMID 31586073]; FANCI (BioGRID) [PMID 31586073]; FASN (BioGRID) [PMID 31586073]; FBL (BioGRID) [PMID 31586073]; FBLL1 (BioGRID) [PMID 31586073]; FBLN7 (BioGRID) [PMID 31586073]; FBXW11 (BioGRID) [PMID 25515538, 33961781]; FEM1A (BioGRID) [PMID 33961781]; FER1L4 (BioGRID) [PMID 31586073]; FIG4 (BioGRID) [PMID 31586073]; FIP1L1 (BioGRID) [PMID 31586073]; FLII (BioGRID) [PMID 31586073]; FLNA (BioGRID) [PMID 31586073]; FLNB (BioGRID) [PMID 31586073]; FLNC (BioGRID) [PMID 31586073]; FLOT1 (BioGRID) [PMID 31586073]; FLOT2 (BioGRID) [PMID 31586073]; FMR1 (BioGRID) [PMID 31586073].
KIF20A interacts with FN3KRP (BioGRID) [PMID 31586073]; FOXG1 (BioGRID) [PMID 31586073]; FTSJ3 (BioGRID) [PMID 31586073]; FUBP1 (BioGRID) [PMID 31586073]; FUS (BioGRID) [PMID 31586073]; FXR1 (BioGRID) [PMID 31586073]; FXR2 (BioGRID) [PMID 31586073]; FYN (BioGRID) [PMID 31586073]; G3BP1 (BioGRID) [PMID 31586073]; G3BP2 (BioGRID) [PMID 31586073]; GADD45GIP1 (BioGRID) [PMID 31586073]; GALNT6 (BioGRID) [PMID 31586073]; GAR1 (BioGRID) [PMID 31586073]; GAS2L3 (IntAct) [PMID 24571573]; GBA3 (BioGRID) [PMID 31586073]; GCN1 (BioGRID) [PMID 31586073]; GDAP2 (BioGRID) [PMID 31586073]; GDNF (BioGRID) [PMID 31586073]; GFAP (BioGRID) [PMID 31586073]; GIGYF2 (BioGRID) [PMID 31586073]; GLB1 (BioGRID) [PMID 31586073]; GNA11 (BioGRID) [PMID 31586073]; GNA14 (BioGRID) [PMID 31586073]; GNAI1 (BioGRID) [PMID 31586073]; GNAI2 (BioGRID) [PMID 31586073].
KIF20A interacts with GNAI3 (BioGRID) [PMID 31586073]; GNAL (BioGRID) [PMID 31586073]; GNAO1 (BioGRID) [PMID 31586073]; GNAQ (BioGRID) [PMID 31586073]; GNAS (BioGRID) [PMID 31586073]; GNAT3 (BioGRID) [PMID 31586073]; GNB1 (BioGRID) [PMID 31586073]; GNB2 (BioGRID) [PMID 31586073]; GNB3 (BioGRID) [PMID 31586073]; GNB4 (BioGRID) [PMID 31586073]; GNG12 (BioGRID) [PMID 31586073]; GNL3 (BioGRID) [PMID 31586073]; GPNMB (BioGRID) [PMID 31586073]; GPRC5A (BioGRID) [PMID 31586073]; GTPBP4 (BioGRID) [PMID 31586073]; GYS2 (BioGRID) [PMID 31586073]; H1-1 (BioGRID) [PMID 31586073]; H1-2 (BioGRID) [PMID 31586073]; H1-3 (BioGRID) [PMID 31586073]; H1-4 (BioGRID) [PMID 31586073]; H1-5 (BioGRID) [PMID 31586073]; H1-6 (BioGRID) [PMID 31586073]; H2AC1 (BioGRID) [PMID 31586073]; H2AC11 (BioGRID) [PMID 31586073]; H2AC13 (BioGRID) [PMID 31586073].
KIF20A interacts with H2AC15 (BioGRID) [PMID 31586073]; H2AC16 (BioGRID) [PMID 31586073]; H2AC17 (BioGRID) [PMID 31586073]; H2AC21 (BioGRID) [PMID 31586073]; H2AC4 (BioGRID) [PMID 27248496, 31586073]; H2AC6 (BioGRID) [PMID 31586073]; H2AC7 (BioGRID) [PMID 31586073]; H2AC8 (BioGRID) [PMID 27248496, 31586073]; H2AX (BioGRID) [PMID 31586073]; H2AZ1 (BioGRID) [PMID 31586073]; H2BC1 (BioGRID) [PMID 31586073]; H2BC10 (IntAct/BioGRID) [PMID 25281560, 34079125]; H2BC11 (BioGRID) [PMID 31586073]; H2BC12L (BioGRID) [PMID 31586073]; H2BC13 (BioGRID) [PMID 31586073]; H2BC20P (BioGRID) [PMID 31586073]; H2BC21 (BioGRID) [PMID 35271311]; H2BC26 (BioGRID) [PMID 31586073]; H2BC3 (BioGRID) [PMID 27248496]; H2BC4 (IntAct/BioGRID) [PMID 25281560, 34079125]; H2BC6 (IntAct/BioGRID) [PMID 25281560, 34079125]; H2BC7 (IntAct/BioGRID) [PMID 25281560, 34079125]; H2BC8 (IntAct/BioGRID) [PMID 25281560, 34079125]; H3-5 (BioGRID) [PMID 31586073]; H3C1 (BioGRID) [PMID 36089195].
KIF20A interacts with H3C10 (BioGRID) [PMID 36089195]; H3C11 (BioGRID) [PMID 36089195]; H3C12 (BioGRID) [PMID 36089195]; H3C13 (BioGRID) [PMID 31586073]; H3C14 (BioGRID) [PMID 31586073]; H3C15 (BioGRID) [PMID 31586073]; H3C2 (BioGRID) [PMID 36089195]; H3C3 (BioGRID) [PMID 36089195]; H3C4 (BioGRID) [PMID 36089195]; H3C6 (BioGRID) [PMID 36089195]; H3C7 (BioGRID) [PMID 36089195]; H3C8 (BioGRID) [PMID 36089195]; H4C1 (BioGRID) [PMID 30804502, 31586073]; H4C11 (BioGRID) [PMID 30804502, 31586073]; H4C12 (BioGRID) [PMID 30804502, 31586073]; H4C13 (BioGRID) [PMID 30804502, 31586073]; H4C14 (BioGRID) [PMID 30804502, 31586073]; H4C15 (BioGRID) [PMID 30804502, 31586073]; H4C16 (BioGRID) [PMID 30804502, 31586073]; H4C2 (BioGRID) [PMID 30804502, 31586073]; H4C3 (BioGRID) [PMID 30804502, 31586073]; H4C4 (BioGRID) [PMID 30804502, 31586073]; H4C5 (BioGRID) [PMID 30804502, 31586073]; H4C6 (BioGRID) [PMID 30804502, 31586073]; H4C7 (BioGRID) [PMID 31586073].
KIF20A interacts with H4C8 (BioGRID) [PMID 30804502, 31586073]; H4C9 (BioGRID) [PMID 30804502, 31586073]; HACL1 (BioGRID) [PMID 31586073]; HADHA (BioGRID) [PMID 31586073]; HADHB (BioGRID) [PMID 31586073]; HAGH (BioGRID) [PMID 31586073]; HAUS5 (BioGRID) [PMID 31586073]; HAX1 (BioGRID) [PMID 31586073]; HDAC1 (BioGRID) [PMID 31586073]; HDAC2 (BioGRID) [PMID 31586073]; HDHD5 (BioGRID) [PMID 31586073]; HEATR1 (BioGRID) [PMID 31586073]; HECTD4 (BioGRID) [PMID 31586073]; HELZ (BioGRID) [PMID 31586073]; HERC1 (BioGRID) [PMID 31586073]; HERC2 (IntAct/BioGRID) [PMID 25476789, 26496610]; HERC3 (BioGRID) [PMID 31586073]; HLTF (BioGRID) [PMID 31586073]; HMG20A (BioGRID) [PMID 31586073]; HMGA1 (BioGRID) [PMID 31586073]; HMGCR (BioGRID) [PMID 31586073]; HMGN1 (BioGRID) [PMID 31586073]; HMGN2 (BioGRID) [PMID 31586073]; HMGN3 (BioGRID) [PMID 31586073]; HNF1A (BIND) [PMID 14988562].
KIF20A interacts with HNF4A (BIND) [PMID 14988562]; HNRNPA0 (BioGRID) [PMID 31586073]; HNRNPA1 (BioGRID) [PMID 31586073]; HNRNPA1L2 (BioGRID) [PMID 31586073]; HNRNPA2B1 (BioGRID) [PMID 31586073]; HNRNPA3 (BioGRID) [PMID 31586073]; HNRNPAB (BioGRID) [PMID 31586073]; HNRNPC (BioGRID) [PMID 31586073]; HNRNPCL2 (BioGRID) [PMID 31586073]; HNRNPCL3 (BioGRID) [PMID 31586073]; HNRNPD (BioGRID) [PMID 31586073]; HNRNPDL (BioGRID) [PMID 31586073]; HNRNPF (BioGRID) [PMID 31586073]; HNRNPH2 (BioGRID) [PMID 31586073]; HNRNPH3 (BioGRID) [PMID 31586073]; HNRNPK (BioGRID) [PMID 31586073]; HNRNPL (BioGRID) [PMID 31586073]; HNRNPM (BioGRID) [PMID 31586073]; HNRNPR (BioGRID) [PMID 31586073]; HNRNPU (BioGRID) [PMID 31586073]; HNRNPUL1 (BioGRID) [PMID 31586073]; HNRNPUL2 (BioGRID) [PMID 31586073]; HOXA3 (BioGRID) [PMID 31586073]; HPSE (BioGRID) [PMID 31586073]; HRAS (BioGRID) [PMID 33961781].
KIF20A interacts with HS6ST2 (IntAct/BioGRID) [PMID 26496610]; HSD17B4 (BioGRID) [PMID 31586073]; HSDL2 (BioGRID) [PMID 31586073]; HSP90AA5P (BioGRID) [PMID 31586073]; HSP90AB1 (BioGRID) [PMID 31586073]; HSPA4L (BioGRID) [PMID 31586073]; HSPA7 (BioGRID) [PMID 31586073]; HSPB1 (BioGRID) [PMID 31586073]; HSPB8 (BioGRID) [PMID 31586073]; HSPD1 (BioGRID) [PMID 31586073]; IARS1 (BioGRID) [PMID 31586073]; IFI16 (BioGRID) [PMID 31586073]; IFIH1 (BioGRID) [PMID 31586073]; IFT20 (BioGRID) [PMID 33961781]; IGF2BP1 (BioGRID) [PMID 31586073]; IGF2BP2 (BioGRID) [PMID 31586073]; IGF2BP3 (BioGRID) [PMID 31586073]; IK (BioGRID) [PMID 31586073]; ILF2 (BioGRID) [PMID 31586073]; ILF3 (BioGRID) [PMID 31586073]; ILVBL (BioGRID) [PMID 31586073]; IMMT (BioGRID) [PMID 31586073]; IMPDH2 (BioGRID) [PMID 31586073]; INA (BioGRID) [PMID 31586073]; INCENP (BioGRID) [PMID 31586073].
KIF20A interacts with INPP5B (IntAct/BioGRID) [PMID 26496610]; INSYN1 (BioGRID) [PMID 33961781]; IPO5 (BioGRID) [PMID 31586073]; IRAG2 (BioGRID) [PMID 31586073]; IRX4 (BioGRID) [PMID 31586073]; ITIH4 (BioGRID) [PMID 31586073]; ITPR1 (BioGRID) [PMID 31586073]; ITPR2 (BioGRID) [PMID 31586073]; ITPRID2 (BioGRID) [PMID 31586073]; JUP (BioGRID) [PMID 31586073]; KHDRBS1 (BioGRID) [PMID 31586073]; KHDRBS2 (BioGRID) [PMID 31586073]; KHDRBS3 (BioGRID) [PMID 31586073]; KHSRP (BioGRID) [PMID 31586073]; KIAA1586 (BioGRID) [PMID 31586073]; KIAA1671 (BioGRID) [PMID 31586073]; KIDINS220 (BioGRID) [PMID 31586073]; KIF13A (BioGRID) [PMID 31586073]; KIF14 (BioGRID) [PMID 31586073]; KIF1A (BioGRID) [PMID 31586073]; KIF23 (BioGRID) [PMID 31586073]; KIFC3 (BioGRID) [PMID 31586073]; KLB (BioGRID) [PMID 31586073]; KPNA2 (BioGRID) [PMID 31586073]; KPNB1 (BioGRID) [PMID 31586073].
KIF20A interacts with KRR1 (BioGRID) [PMID 31586073]; KRT38 (BioGRID) [PMID 33961781]; KTN1 (BioGRID) [PMID 31586073]; KXD1 (BioGRID) [PMID 33961781]; LACTB (BioGRID) [PMID 31586073]; LARP1 (BioGRID) [PMID 31586073]; LARP4B (BioGRID) [PMID 31586073]; LCA5L (BioGRID) [PMID 31586073]; LGALS1 (BioGRID) [PMID 31586073]; LGALS4 (BioGRID) [PMID 31586073]; LIMA1 (BioGRID) [PMID 31586073]; LIMD2 (BioGRID) [PMID 31586073]; LIN28B (BioGRID) [PMID 31586073]; LMNA (BioGRID) [PMID 31586073]; LMNB1 (BioGRID) [PMID 31586073]; LMNB2 (BioGRID) [PMID 31586073]; LMO7 (BioGRID) [PMID 31586073]; LONP1 (BioGRID) [PMID 31586073]; LONRF1 (IntAct/BioGRID) [PMID 30021884]; LOX (BioGRID) [PMID 31586073]; LPIN1 (BioGRID) [PMID 31586073]; LRCH3 (BioGRID) [PMID 31586073]; LRPPRC (BioGRID) [PMID 31586073]; LRRC8C (BioGRID) [PMID 31586073]; LRRK1 (BioGRID) [PMID 29513927].
KIF20A interacts with LUC7L3 (BioGRID) [PMID 31586073]; LUZP1 (BioGRID) [PMID 31586073]; LYAR (BioGRID) [PMID 31586073]; LYN (BioGRID) [PMID 31586073]; LYPD3 (BioGRID) [PMID 31586073]; LZTS1 (BioGRID) [PMID 31586073]; MACF1 (BioGRID) [PMID 31586073]; MACIR (BioGRID) [PMID 31586073]; MACROH2A1 (BioGRID) [PMID 31586073]; MACROH2A2 (BioGRID) [PMID 31586073]; MAD2L1 (IntAct/BioGRID) [PMID 26496610, 26986935, 33961781]; MAD2L1BP (BioGRID) [PMID 33961781]; MAEA (BioGRID) [PMID 31586073]; MAP4K4 (BioGRID) [PMID 31586073]; MAP7 (BioGRID) [PMID 31586073]; MAP7D2 (IntAct/BioGRID) [PMID 28514442, 33961781]; MATR3 (BioGRID) [PMID 31586073]; MAX (BIND) [PMID 12808131]; MBD1 (IntAct/BioGRID) [PMID 26496610]; MBD4 (IntAct/BioGRID) [PMID 26496610]; MCF2L2 (BioGRID) [PMID 31586073]; MCFD2 (BioGRID) [PMID 33961781]; MCM3 (BioGRID) [PMID 31586073]; MCM4 (BioGRID) [PMID 31586073]; MCM5 (BioGRID) [PMID 31586073].
KIF20A interacts with MDC1 (BioGRID) [PMID 31586073]; METTL21A (BioGRID) [PMID 31586073]; MFAP1 (BioGRID) [PMID 31586073]; MGAT5B (BioGRID) [PMID 31586073]; MGST3 (BioGRID) [PMID 31586073]; MIA2 (BioGRID) [PMID 31586073]; MIEF2 (BioGRID) [PMID 31586073]; MINK1 (BioGRID) [PMID 31586073]; MIS18BP1 (BioGRID) [PMID 31586073]; MISP (BioGRID) [PMID 31586073]; MKI67 (BioGRID) [PMID 31586073]; MLIP (BioGRID) [PMID 31586073]; MORC2 (BioGRID) [PMID 31586073]; MOV10 (BioGRID) [PMID 31586073]; MPRIP (BioGRID) [PMID 31586073]; MRC2 (BioGRID) [PMID 31586073]; MRPL3 (BioGRID) [PMID 31586073]; MRPL50 (BioGRID) [PMID 31586073]; MRPL53 (BioGRID) [PMID 31586073]; MRPS18B (BioGRID) [PMID 31586073]; MRPS34 (BioGRID) [PMID 31586073]; MRTO4 (BioGRID) [PMID 31586073]; MSI2 (BioGRID) [PMID 31586073]; MSRB3 (BioGRID) [PMID 31586073]; MUC17 (BioGRID) [PMID 31586073].